Relations of Homo sapiens SIM1 in curated interaction databases, through Pathway Commons

SIM1 interacts with ARNT (BioGRID/HPRD) [PMID 9020169, 11782478, 27472814]; ARNT2 (IntAct/BioGRID) [PMID 27472814, 32296183]; CSNK2A1 (BioGRID) [PMID 21735091]; HSP90AA1 (BioGRID) [PMID 9020169]; MAGED1 (BioGRID) [PMID 27472814]; PRKN (BioGRID) [PMID 35256949].